abnormal parasympathetic ganglion morphology
Mus musculus, Mouse Genome Informatics, Mammalian Phenotype annotations of single-gene genotypes

any structural anomaly of the ganglia of the parasympathetic nervous system, including the ciliary, pterygopalatine, submandibular, and otic ganglia in the cranial region and intrinsic (terminal) ganglia associated with target organs in the thorax and abdomen

Identifier: MP:0001034
Parent terms: is a abnormal parasympathetic system morphology
Child terms with annotated genes: abnormal submandibular ganglion morphology (2); abnormal cardiac ganglion morphology (1); abnormal ciliary ganglion morphology (3); abnormal pterygopalatine ganglion morphology (3); abnormal otic ganglion morphology (3); abnormal sublingual ganglion morphology (1)

Genes whose perturbation gives this phenotype (4):
- Phox2b (paired-like homeobox 2b): Phox2b<tm1Jbr>/Phox2b<tm1Jbr> PMID:10360575; Phox2b<tm1(Phox2a)Mist>/Phox2b<tm1(Phox2a)Mist> PMID:16319924
- Neurog2 (neurogenin 2): Neurog2<tm1Fgu>/Neurog2<tm1Fgu> PMID:20133851
- Ascl1 (achaete-scute family bHLH transcription factor 1): Ascl1<tm1And>/Ascl1<tm1And> PMID:8221886
- Phox2a (paired-like homeobox 2a): Phox2a<tm1.1Sgu>/Phox2a<tm1.1Sgu> PMID:10882479; Phox2a<tm1Jbr>/Phox2a<tm1Jbr> PMID:9115735

Further genes annotated to more specific terms (5):
- Gfra1 (glial cell line derived neurotrophic factor family receptor alpha 1)
- Gfra2 (glial cell line derived neurotrophic factor family receptor alpha 2)
- Nrtn (neurturin)
- Otx2 (orthodenticle homeobox 2)
- Ret (ret proto-oncogene)
